immunodeficiency 23
Mus musculus, Alliance of Genome Resources disease annotations

A combined T cell and B cells immunodeficiency characterized by marked atopy and autoimmunity caused by increased T(H)2 and T(H)17 cytokine production by CD4(+) T cells, T-cell lymphopenia, reduced memory B-cell numbers, recurrent respiratory and skin infections beginning in early childhood, increased serum IgE, and variable developmental delay or intellectual impairment that has material basis in homozygous or compound heterozygous mutation in the PGM3 gene on chromosome 6q14.1.

Identifier: DOID:0111953
Synonyms: CID due to PGM3 deficiency; combined immunodeficiency due to PGM3 deficiency; IMD23; Immunodeficiency-Vasculitis-Myoclonus Syndrome; immunodeficiency with hyper IgE and cognitive impairment; IVMS
Parent terms: is a autosomal recessive disease; is a combined T cell and B cell immunodeficiency
Evidence codes: IEA electronic annotation

Associated genes (1):
- Pgm3 (phosphoglucomutase 3): implicated via orthology, IEA based on PGM3 (Hsa)
